# regulation of aerobic respiration

Organism: Candida parapsilosis CDC317
Source: Gene Ontology annotations
Aspect: biological process
Evidence codes: IEA electronic annotation

Any process that modulates the frequency, rate or extent of aerobic respiration.

Genes annotated directly (2):
- PTC6 (type 2C protein phosphatase): acts upstream of or within, IEA
- HOG1 (mitogen-activated protein kinase): acts upstream of or within, IEA

Identifier: GO:1903715
Parent terms: is a regulation of cellular respiration
Regulates: regulates aerobic respiration
